pes-1 (Forkhead box protein pes-1)
Caenorhabditis elegans, ChIP-Atlas target genes

Method: ChIP-seq peaks within 1 kb of the transcription start site, averaged over public experiments; at most 1,000 genes are listed

Genes ranked by mean peak score (1000):
gsox-1, cgh-1, C07H6.9, sap-140, rpl-3, tasp-1, rnf-113, K01G5.10, syf-2, K04G7.1, rpl-35, rpl-15, K11H12.8, K11H12.1, cdc-48.1, eelo-2, rps-19, hsr-9, C06A1.6, wago-4, F58G1.2, Y39B6A.43, rab-18, par-2, kbp-4,
rpl-12, lin-54, lin-13, cox-5A, rpl-37A, bop-1, rpl-18A, cyc-2.1, Y17G9B.5, W09C5.12, cmtr-1, jtr-1, Y77E11A.7, rps-20, ekl-4, cox-6B, nduc-2, Y71H2AM.20, puf-9, atat-2, rpl-11.2, ndk-1, cert-1, wip-1, larp-1,
iff-2, F54C9.14, prx-1, mgrn-1, serp-1.1, B0511.11, set-16, drr-2, wwp-1, icd-2, mog-4, tim-1, Y75B8A.23, tra-3, dld-1, nspg-9, gpap-1, scpr-1, tba-2, C47B2.2, rfc-4, eef-1A.1, spcs-3, K12H4.5, K12H4.3,
ska-3, rps-12, rps-28, Y41D4B.4, set-21, rpl-7A, tba-1, cox-5B, rps-3A, ifet-1, F36A2.7, rpl-22, ify-1, lin-9, vig-1, rps-15A, polh-1, pinn-1, sec-61.G, F32D8.7, F32D8.13, ttc-7, ddp-1, K12H4.6, tag-340,
nhl-2, vha-8, C17H12.2, bag-1, mig-5, cct-1, trap-3, sec-61.B, his-37, C50F4.6, ntl-11, cnk-1, sco-1, C01F1.6, rml-4, rab-7, mex-1, W03C9.5, hsp-90, C47E8.4, C47E8.11, wapl-1, htz-1, mcrs-1, atp-1,
mrpl-37, lin-38, K07C5.3, K07C5.13, dnsn-1, C24H12.4, mrpl-15, rps-23, dpm-3, C18B12.4, Y39G8B.2, zen-4, pqn-51, K11D12.14, top-2, npp-3, rpb-3, pas-4, hrpu-2, K08F11.1, ZK1248.17, H41C03.3, mans-3, tbc-14, nhr-47,
dnj-19, glit-1, dnj-14, H05C05.2, F17E5.2, taf-12, rpb-11, W01G7.4, eif-3.C, eef-1G, ctf-4, fbxa-90, efl-1, uggt-1, lin-36, attf-2, T26A8.4, pdtf-1, F09G2.2, set-26, tsr-2, asb-2, prp-8, bath-42, fbxl-2,
pdhk-2, wbp-4, F56G4.6, pph-4.1, nra-2, lin-53, Y75B8A.31, ZC506.1, cash-1, ppm-1.A, cdk-7, kin-19, rpl-36A, nuo-1, nbs-1, C09H10.4, cept-2, immt-1, cpsf-1, wshc-2, snr-4, klp-13, hex-3, fbxb-85, tmie-1,
hsp-3, C15H9.5, maa-1, C18D11.3, rpl-17, aps-3, Y48G8AL.7, K09B11.4, lig-4, akap-17A, clk-2, C07H6.2, prp-19, emb-1, K10D2.5, epg-7, Y94H6A.3, sop-3, ruvb-2, T22D1.18, ppm-2, dnj-9, gldi-8, mrck-1, rsp-2,
rsp-1, col-72, pqn-59, spcs-2, mrg-1, Y46E12BL.2, eel-1, chaf-2, Y71G12B.30, rbc-2, lin-7, Y54G11A.9, Y54G11A.17, elof-1, ndua-8, Y54F10AM.15, rpl-5, col-38, plrg-1, mdt-19, apb-1, rpl-4, mek-5, F10E9.7, F10E9.5,
F10E9.4, C37A2.8, B0041.8, ubql-1, rps-15, pdi-3, F36A2.9, rbm-39, atg-3, swsn-3, rpl-6, cct-8, Y55F3AR.2, polk-1, gpr-1, Y59A8B.24, rps-24, haf-3, F57A10.2, ubxn-2, nhr-142, pkhm-2, F44E7.9, F37F2.2, Y87G2A.18,
Y87G2A.1, B0205.9, sas-4, rps-4, Y43B11AR.3, F10E9.11, F10E9.10, T07F10.3, rpl-41.2, rpl-41.1, gnrr-1, sdha-1, pafo-1, mrpl-55, trap-2, ile-2, H14E04.2, rpl-28, mrpl-49, eef-2, clsp-1, zfyv-19, clu-1, prp-40, pola-1,
nol-10, cec-5, Y47D3A.1, sqd-1, rpl-18, nrde-2, cct-7, atad-3, T10B5.4, malt-1, lam-1, ceh-38, W03F8.4, T02E1.2, ucr-2.1, nmat-1, eif-3.B, rpl-38, hel-1, C26D10.4, rpl-9, lpd-7, gex-3, tmed-10, mcm-4,
Y39G10AR.32, rpl-14, set-4, rps-16, mut-15, fib-1, tif-1A, rps-27, picd-1, C14A11.9, rps-10, tmem-39, C34C12.8, npp-13, brc-1, acs-19, tre-1, dad-1, tag-65, lin-46, ccz-1, R186.8, R186.3, algn-5, Y45G5AM.9,
imb-3, npp-8, rsp-6, C33H5.13, sri-5, rsr-1, eef-1A.2, F19B10.1, pir-2, nfi-1, spc-1, smr-1, hmgs-1, egg-5, ndab-2, F25B4.4, hsp-60, Y22D7AL.10, F20D12.12, ztf-7, ubc-7, pde-12, csb-1, atp-3, F53H4.4,
F27C1.2, simr-1, samt-1, manf-1, C06A5.3, unc-85, spin-4, rsp-3, ran-1, dkc-1, gon-4, fdx-2, Y73F8A.26, rpl-31, ins-39, sac-2, edc-4, tomm-20, ash-2, nosr-1, hpr-17, F32A11.1, fipr-17, Y48A6B.3, rme-4,
vha-12, cbp-1, pqn-70, atp-2, C34E10.12, C34E10.10, ucr-2.2, smu-1, mdf-2, nduv-3, eef-1B.1, aco-2, dnbp-1, ufd-2, ccar-1, abcf-2, T27E9.2, ntl-2.1, vbh-1, mrpl-17, Y54E10A.6, nlp-4, F59C6.18, hrpa-1, Y25C1A.8,
T27A8.7, swp-1, rpl-23, T01A4.9, mrps-21, mak-2, jmjd-1.2, F29B9.11, hyls-1, hpo-9, cpt-2, C08F8.9, lnkn-1, famh-136, rpl-10a, Y71F9AL.9, bet-2, elk-2, spas-1, mev-1, ced-9, T07C4.12, rbm-7, dpy-23, pfd-1,
F01G4.6, spk-1, rheb-1, B0464.9, hrpf-2, bli-6, enee-1, sel-10, T26G10.1, wrt-5, snt-2, rps-29, pus-1, pcn-1, ctps-1, imp-2, enpl-1, prel-3, tiar-1, R04F11.5, R04F11.2, lelo-4, C18A3.10, rps-27A, fust-1,
vps-39, bmy-1, F09E5.11, rsp-4, ndx-6, T28B8.1, rsp-8, rab-5, nmat-2, rps-3, gsp-2, cox-4, sna-3, wve-1, rae-1, R06C1.4, usp-3, rps-6, gstk-1, ZK1307.1, Y39E4B.6, ska-1, Y106G6H.16, mfsd-13.1, imb-1,
hsp-12.3, F38E11.9, F07H5.13, pdi-6, glr-6, pbs-1, K08D12.3, rpl-13A, lias-1, smc-5, vps-60, F41E6.15, F16B12.6, xbp-1, C03A3.2, T10B5.3, dbt-1, citk-1, zfp-3, swsn-7, R07E4.5, R07E4.3, seip-1, san-1, ZC328.5,
trap-1, F08G2.5, mcm-3AP, knl-1, crt-1, C02F5.2, C02F5.10, pabp-2, marc-3, vps-72, C17E4.11, rpl-32, ceh-39, T26C11.9, trr-1, drap-1, C47D12.2, mrps-7, Y57G11C.3, rpl-35A, rsl-24D1, farl-11, cct-6, alh-9, tbb-1,
rib-2, C14B9.3, dnj-13, F54D5.9, rpn-9, T06D8.9, F33H2.8, F33H2.3, W04C9.6, W04C9.2, zip-4, rps-13, nol-58, nfx-1, C27C12.4, C27C12.1, Y105C5B.19, agt-2, F09E5.3, npl-4.1, pqn-20, rplp-2.1, etfm-1, hat-1, M03C11.3,
dhhc-3, pqn-21, fbxb-58, cye-1, slrp-1, zip-2, egl-30, ZC13.1, C53H9.4, tmem-107, rps-26, nos-3, Y53C12B.1, mrpl-28, F22D6.9, F22D6.8, C32D5.11, rsp-7, snu-13, snrp-40.1, rpl-7, rab-11.1, F08G12.3, cyl-1, C52E4.7,
F59E12.6, F59E12.15, wee-1.3, Y53C12A.6, Y53C12A.11, Y20F4.8, smu-2, sec-15, gtbp-1, glt-3, Y49F6B.8, K08F4.3, C28G1.2, Y105C5A.1272, Y105C5A.1268, urm-1, taf-11.3, fau-1, rpl-39, rplp-1, phb-1, rpl-27A, C26F1.3, mrpl-45, Y119D3B.12,
T13C5.6, C14F11.7, gst-27, gst-26, mif-3, cdc-6, acin-1, phm-2, F13G3.10, sec-24.1, npp-22, rpsa-1, rbg-3, F58F12.1, F58D5.5, B0393.8, rps-17, rpl-34, ppm-1.H, natc-1, dnj-22, smo-1, K12C11.7, nefr-1, sep-1,
ccdc-12, Y69A2AR.18, rps-9, rpn-3, mdt-27, lsm-1, hsp-110, eif-3.E, B0511.17, sec-3, npp-14, let-630, hcp-6, cel-1, rpl-19, vha-1, sqv-3, orc-5, cyb-1, C55A6.7, C36B1.9, czw-1, xnd-1, sym-4, madf-11,
ahsa-1, wdr-37, C01G10.7, gfi-3, M163.8, nbet-1, Y59E9AL.36, rcat-1, E01B7.2, C06H5.8, C53D6.6, wdr-5.3, mre-11, coa-3, Y32B12B.2, Y32B12B.1, F35D11.4, atf-6, rpl-13, his-24, F13H8.2, Y47H9C.12, thum-1, mec-6, mdh-2,
F20H11.4, nol-56, mrps-28, ari-1.4, tufm-2, sucl-1, exoc-7, mekk-3, K10B3.5, epn-1, ZC204.13, enu-3.1, ego-2, cyn-4, copz-1, Y53H1C.3, smrd-1, Y56A3A.7, pcaf-1, T23G11.11, T23G11.1, Y105E8A.14, ubc-6, rps-21, aka-1,
ufd-3, pdr-1, mdt-29, cyk-4, C05C10.5, mrpl-12, Y39A1A.22, Y39A1A.21, Y39A1A.20, spd-5, npp-6, C09E9.1, ubc-12, rbm-3.2, rbm-3.1, T07A9.14, rpl-30, pab-1, otub-2, coh-1, W05H12.4, C01A2.1, ints-5, ubq-2, hda-6,
frg-1, ZK1010.2, usp-4, F41H10.4, thoc-5, eelo-1, C33A11.2, ucr-1, ddx-15, reps-1, gtf-2F2, col-71, Y49F6B.2, Y39B6A.37, rab-1, F26F2.7, C39F7.5, Y54G11A.2, smg-1, gmps-1, cap-2, haps-1, nra-3, Y43F8C.3, C04A11.5,
srh-89, pqn-41, F25E5.1, B0524.6, lin-59, ran-5, R12C12.6, klp-18, cogc-2, unc-16, ZK1098.12, smc-3, mif-4, ipla-6, gly-9, supr-1, dnj-28, vha-15, zfr-1, Y41E3.1, F44E7.4, F53C11.5, unc-40, npp-7, intk-1,
B0284.3, T24B8.3, rde-4, cox-14, Y70G10A.4, txdc-9, popl-1, mrps-17, spat-2, rab-14, nipi-3, crn-1, mecr-2, F48A11.4, psf-1, pbs-3, dtmk-1, R53.4, vps-32.1, vps-22, rpl-8, icd-1, calf-1, C56C10.7, C27F2.9,
vps-51, lin-35, idhb-1, usp-39, nep-18, kin-29, Y65A5A.2, nucb-1, aipl-1, F47D12.9, gldi-2, pole-1, hrpu-1, eif-3.J, cyn-3, F02C12.3, lsy-2, sup-35, ima-2, Y53F4B.9, Y53F4B.11, Y48A6C.4, F46H5.2, npl-4.2, eif-3.L,
klp-6, arrd-19, F35F10.1, rbd-1, mzt-1, enu-3.3, T23F6.3, Y71H2AM.3, vdac-1, R05G6.5, tbc-11, pifk-1B, nud-1, mdt-6, Y57E12AL.6, Y57E12AL.1, F35A5.8, col-85, swsn-6, perm-3, ndus-8, his-9, his-26, his-25, his-14,
his-13, his-10, sax-1, mrpl-40, attf-3, W02D3.4, W02D3.13, tmem-24, R11G1.2, F54C4.4, tub-2, Y71G12A.5, B0205.1, W04C9.4, snr-3, rsp-5, pcmd-1, dhhc-7, atg-9, snx-3, rad-54.L, cdl-1, aakg-5, F10D7.5, ZK524.4,
sur-2, ife-2, hinf-1, atg-18, thoc-7, rpl-29, phb-2, oga-1, B0513.4, gob-1, smi-1, mppb-1, fem-3, eef-1B.2, C09H10.5, sms-2, hst-2, epg-9, arr-1, C26B2.7, spe-15, lmtr-3, cnnm-2, atp-5, R04E5.9,
xpa-1, C36E6.2, erd-2.1, unc-108, F53A2.9, trm-2A, slc-25A42, pig-1, cfim-1, K05C4.7, C18B2.4, dnj-11, atx-2, Y57G11C.22, F38A5.2, ecps-1, fkb-1, pcbd-1, hrde-4, F40B5.2, trap-4, ccf-1, D2005.4, D2005.3, sptf-3,
smg-8, gad-1, erfa-1, M163.11, F02E9.5, romo-1, act-2, act-1, T18D3.9, T18D3.1, C46F11.4, pkc-3, ndc-80, ddx-17, col-2, aip-1, spd-1, Y34D9A.3, sor-3, pdi-2, let-70, klc-1, atg-7, hut-1, his-65,
his-57, his-48, his-47, epc-1, Y111B2A.12, C47G2.4, tin-9.2, exos-4.1, dli-1, snu-23, K11D2.4, rpt-4, nfyc-1, C02B8.6, rpn-11, nasp-2, cyc-1, cpf-2, Y41D4A.6, Y41D4A.4, K07D4.2, C50B6.3, xpo-1, uvs-1, rpb-7
